Gene list: PMC7386311-mmc3.xlsx-VENN UP-11 Common Elements In H1N1 icMERS And COVID19
Species: Homo sapiens
Database: Enrichr library Rummagene signatures
Study: PMC7386311
Set type: gene sets mined from supplementary tables of open-access papers
Resource: https://rummagene.com/

Labelled up (9):
KCNJ18, RNF183, CSF3, KCNJ12, MMP9, PFKFB1, MMP13, SAA4, MILR1
